Organism: Mus musculus
Source: miEAA, GO Annotations indirect mature

microRNAs (8):
mmu-miR-20a-5p, mmu-miR-17-5p, mmu-miR-541-5p, mmu-miR-15a-5p, mmu-miR-106a-5p, mmu-miR-200b-3p, mmu-miR-135a-5p, mmu-miR-16-5p

microRNA set: collateral sprouting in absence of injury (GO:0048669)
